# YTHDF1

Organism: Homo sapiens
Source: miEAA, NPInter mature

microRNAs (49):
hsa-miR-4272, hsa-miR-520h, hsa-miR-3120-3p, hsa-miR-2052, hsa-miR-576-3p, hsa-miR-149-3p, hsa-miR-30a-3p, hsa-miR-548g-3p, hsa-miR-551b-3p, hsa-miR-561-3p, hsa-miR-520g-3p, hsa-miR-1323, hsa-miR-331-3p, hsa-miR-16-1-3p, hsa-miR-4282, hsa-miR-4310, hsa-miR-155-3p, hsa-miR-590-3p, hsa-miR-19b-1-5p, hsa-miR-548a-3p, hsa-miR-660-5p, hsa-miR-424-3p, hsa-miR-3148, hsa-miR-1285-3p, hsa-miR-15a-3p,
hsa-miR-548c-3p, hsa-miR-504-5p, hsa-miR-455-3p, hsa-miR-497-3p, hsa-miR-195-3p, hsa-miR-548e-3p, hsa-miR-9-3p, hsa-miR-19a-3p, hsa-miR-421, hsa-miR-619-3p, hsa-miR-545-3p, hsa-miR-19b-2-5p, hsa-miR-568, hsa-miR-548o-3p, hsa-miR-3065-3p, hsa-miR-107, hsa-miR-30d-3p, hsa-miR-15b-3p, hsa-miR-612, hsa-miR-634, hsa-miR-1269a, hsa-miR-103a-2-5p, hsa-miR-301a-3p, hsa-miR-452-3p
